alanine, aspartate and glutamate metabolic pathway
Rattus norvegicus, Rat Genome Database Pathway Ontology annotations

Those metabolic reactions involved in the synthesis, utilization and/or degradation of alanine, aspartate and glutamate.

Identifier: PW:0000028
Parent terms: is a amino acid metabolic pathway (KEGG)
Evidence codes: IEA electronic annotation

Genes annotated directly: IEA from KEGG (30):
Agxt, Adss2, Ass1, Cad, Ppat, Gpt, Gls, Agxt2, Gls2, Glud1, Gad2, Asl, Gfpt1, Acy3, Got2, Aldh4a1, Asns, Glul, Gad1, Cps1, Aspa, Adsl, Got1, Nit2, Gfpt2,
Lao1, Abat, Ddo, Aldh5a1, Gpt2
